# Nbn

Organism: Mus musculus
Source: miEAA, TransmiR Transcription factors precursor

microRNAs (4):
- mmu-mir-6938
- mmu-mir-5104b
- mmu-mir-6236
- mmu-mir-6956
